Relations of Homo sapiens ZP3 in curated interaction databases, through Pathway Commons

ZP3 interacts with ACR (IntAct/HPRD) [PMID 11739644, 15950651]; CLDN11 (IntAct/BioGRID) [PMID 32296183]; CLP1 (HPRD) [PMID 8269854]; ENO1 (IntAct) [PMID 23355646]; FURIN (HPRD) [PMID 11804956]; GAPDHS (IntAct) [PMID 23355646]; GET4 (BioGRID) [PMID 33961781]; GPX4 (IntAct) [PMID 23355646]; GSTM3 (IntAct) [PMID 23355646]; HECW2 (BioGRID) [PMID 24163370]; HNRNPL (BioGRID) [PMID 28611215]; MALL (IntAct/BioGRID) [PMID 32296183]; MICALL1 (IntAct/BioGRID) [PMID 19945174]; MINDY1 (BioGRID) [PMID 33961781]; MRPS16 (BioGRID) [PMID 19945174]; ODF2 (IntAct) [PMID 23355646]; OR2L13 (BioGRID) [PMID 19945174]; PCDH17 (IntAct/BioGRID) [PMID 19945174]; PKM (IntAct) [PMID 23355646]; SERPINB8 (BioGRID) [PMID 33961781]; SPACA3 (IntAct/BioGRID) [PMID 19945174]; TPI1 (IntAct) [PMID 23355646]; TRIM25 (BioGRID) [PMID 29117863]; UBAP2L (IntAct/BioGRID) [PMID 19945174]; VDAC2 (IntAct) [PMID 23355646].
ZP3 interacts with ZP1 (IntAct) [PMID 28886344, 30810869]; ZP2 (IntAct) [PMID 28886344, 30810869]; ZP4 (IntAct) [PMID 30810869].
ZP3 is in a complex with IZUMO1 (CORUM) [PMID 26897631].